# Selenoi

Organism: Mus musculus
Source: miEAA, miRTarBase mature

microRNAs (3):
mmu-miR-326-3p mmu-miR-330-5p mmu-miR-697
